microRNA set: TNPO1
Species: Homo sapiens
Database: miEAA, miRTarBase mature

microRNAs (119):
- hsa-miR-4793-3p
- hsa-miR-142-3p
- hsa-miR-124-3p
- hsa-miR-144-3p
- hsa-miR-4662b
- hsa-miR-181c-5p
- hsa-miR-4426
- hsa-miR-612
- hsa-miR-181d-5p
- hsa-miR-7702
- hsa-miR-101-3p
- hsa-miR-6891-5p
- hsa-miR-2116-5p
- hsa-miR-513a-5p
- hsa-miR-548ao-5p
- hsa-miR-18a-5p
- hsa-miR-4468
- hsa-miR-648
- hsa-miR-21-5p
- hsa-miR-6076
- hsa-miR-6728-3p
- hsa-miR-196a-3p
- hsa-miR-1277-5p
- hsa-miR-640
- hsa-miR-3681-3p
- hsa-miR-508-5p
- hsa-miR-505-3p
- hsa-miR-939-3p
- hsa-miR-139-5p
- hsa-miR-4799-3p
- hsa-miR-607
- hsa-miR-338-5p
- hsa-miR-3671
- hsa-miR-942-5p
- hsa-miR-3128
- hsa-miR-4677-5p
- hsa-miR-6739-3p
- hsa-miR-548ac
- hsa-miR-4273
- hsa-miR-4668-5p
- hsa-miR-92a-3p
- hsa-miR-548z
- hsa-miR-495-3p
- hsa-miR-216a-3p
- hsa-miR-4742-3p
- hsa-miR-5588-5p
- hsa-miR-548d-3p
- hsa-miR-548ax
- hsa-miR-7157-5p
- hsa-miR-23b-3p
- hsa-miR-1245b-3p
- hsa-miR-6074
- hsa-miR-3613-3p
- hsa-miR-23a-3p
- hsa-miR-6797-3p
- hsa-miR-4789-3p
- hsa-miR-34a-5p
- hsa-miR-4252
- hsa-miR-6081
- hsa-miR-4643
- hsa-miR-4775
- hsa-miR-374a-5p
- hsa-miR-92b-3p
- hsa-miR-195-3p
- hsa-miR-128-3p
- hsa-miR-5688
- hsa-miR-4310
- hsa-miR-122b-5p
- hsa-miR-5011-5p
- hsa-miR-190a-3p
- hsa-miR-4647
- hsa-miR-513a-3p
- hsa-miR-5189-5p
- hsa-miR-7156-5p
- hsa-let-7b-5p
- hsa-miR-4720-5p
- hsa-miR-8485
- hsa-miR-27a-3p
- hsa-miR-6720-5p
- hsa-miR-6860
- hsa-miR-410-3p
- hsa-miR-20a-3p
- hsa-miR-151a-3p
- hsa-miR-548h-3p
- hsa-miR-22-5p
- hsa-miR-27b-3p
- hsa-miR-4262
- hsa-miR-661
- hsa-miR-7703
- hsa-miR-548bb-3p
- hsa-miR-1285-3p
- hsa-miR-6512-3p
- hsa-miR-3187-5p
- hsa-miR-766-3p
- hsa-miR-802
- hsa-miR-6868-5p
- hsa-miR-7-1-3p
- hsa-miR-103a-2-5p
- hsa-miR-6849-3p
- hsa-miR-5585-5p
- hsa-miR-3191-5p
- hsa-miR-181b-5p
- hsa-miR-181a-5p
- hsa-miR-3173-3p
- hsa-miR-16-2-3p
- hsa-miR-130a-5p
- hsa-miR-513c-3p
- hsa-miR-8083
- hsa-miR-7-2-3p
- hsa-miR-4428
- hsa-miR-155-5p
- hsa-miR-32-5p
- hsa-miR-23c
- hsa-miR-192-3p
- hsa-miR-210-3p
- hsa-miR-3606-3p
- hsa-miR-16-5p
- hsa-miR-466
- hsa-miR-140-3p
